Organism: Canis lupus familiaris
Source: Gene Ontology annotations
Aspect: biological process
Evidence codes: IEA electronic annotation

Genes annotated directly (2):
- SYT11 (synaptotagmin 11): involved in, IEA
- ZDHHC5 (zDHHC palmitoyltransferase 5): involved in, IEA

GO term: positive regulation of protein localization to phagocytic vesicle
Any process that activates or increases the frequency, rate or extent of protein localization to phagocytic vesicle.
Identifier: GO:1905171
Synonyms: positive regulation of protein localisation in phagocytic vesicle; positive regulation of protein localisation to phagocytic vesicle; positive regulation of protein localisation to phagosome; positive regulation of protein localization in phagocytic vesicle; positive regulation of protein recruitment to phagosome; up regulation of protein localisation in phagocytic vesicle
Parent terms: is a positive regulation of protein localization; is a regulation of protein localization to phagocytic vesicle
Regulates: positively regulates protein localization to phagocytic vesicle
